establishment or maintenance of cell polarity
Aspergillus nidulans FGSC A4, Gene Ontology annotations

Any cellular process that results in the specification, formation or maintenance of anisotropic intracellular organization or cell growth patterns.

Identifier: GO:0007163
Parent terms: is a cellular process
Child terms with annotated genes: establishment of cell polarity (29); maintenance of cell polarity (3); establishment or maintenance of cytoskeleton polarity (9); establishment or maintenance of bipolar cell polarity (2)
Aspect: biological process
Evidence codes: IBA biological aspect of ancestor; IEA electronic annotation; IMP mutant phenotype

Genes annotated directly (10):
- ANIA_06533 (protein hypA): acts upstream of or within, IMP PMID:10049919
- cdc42 (Rho family GTPase cdc42): acts upstream of or within, IMP PMID:18005099
- ANIA_10853 (uncharacterized protein): involved in, IBA | acts upstream of or within, IMP PMID:14998529
- ANIA_05529 (serine/threonine protein kinase CBK1): involved in, IBA; IEA | acts upstream of or within, IMP PMID:18832040; IMP PMID:21741477
- pmt2 (dolichyl-phosphate-mannose-protein mannosyltransferase pmtA): acts upstream of or within, IMP PMID:9927451
- gmt1: acts upstream of or within, IMP PMID:20361498
- ANIA_06037 (glucose-6-phosphate isomerase): acts upstream of or within, IMP PMID:16798030
- sakA (mitogen-activated protein kinase hogA): acts upstream of or within, IMP PMID:11918796
- samB (protein samB): involved in, IBA | acts upstream of or within, IMP PMID:9427754
- ANIA_05666 (mitogen-activated serine/threonine-protein kinase mpkA): acts upstream of or within, IMP PMID:10220889

Genes annotated directly: involved in, IEA (5):
ANIA_11104, rho2, kin1, rho3, ANIA_08065

Genes annotated directly: involved in, IBA (4):
racA, rasA, ANIA_00594, cbk1

Further genes annotated to more specific terms (37):
- acnA
- alpA (protein alpA)
- ANIA_00988 (protein lkh1)
- ANIA_01099 (protein phosphatase regulator BUD14)
- ANIA_01324 (formin-mediated actin nucleation enhancer)
- ANIA_01335 (WD40 repeat domain-containing protein)
- ANIA_03062 (protein pcpA)
- ANIA_03424 (oxysterol-binding protein related protein OSH3)
- ANIA_03807 (OSBP family protein)
- ANIA_03815 (protein spaA)
- ANIA_04085 (protein phosphatase 2A structural subunit TPD3)
- ANIA_04169 (putative telomere silencing protein Zds1)
- ANIA_04369 (guanine nucleotide exchange factor)
- ANIA_04685 (putative RAS small monomeric GTPase (Rsr1))
- ANIA_04991 (inositol phosphorylceramide synthase aurA)
- ANIA_05592 (Rho family guanine nucleotide exchange factor CDC24)
- ANIA_05973 (serine/threonine protein kinase pkcB)
- ANIA_06323 (protein nudM)
- ANIA_06685 (putative cellular morphogenesis protein (Rax2))
- ANIA_07030 (phosphatidylinositol-3-phosphate-binding protein BEM1)
- ANIA_07041 (protein msbA)
- ANIA_08183 (snoRNA-binding rRNA-processing protein PWP2)
- ANIA_09063 (uncharacterized protein)
- bimG
- cbf5 (pseudouridine synthase swoC)
- klpA
- lcbA (serine C-palmitoyltransferase LCB1)
- mesA
- nudE
- nudF (dynein regulator nudF)
- pre6 (proteasome core particle subunit alpha 4)
- pre9 (proteasome core particle subunit alpha 3)
- sepA
- ste20
- swoF
- teaA (protein teaA)
- ubx1
